Organism: Homo sapiens
Source: Rat Genome Database Pathway Ontology annotations
Evidence codes: EXP inferred from experiment; IEA electronic annotation

Genes annotated directly (1):
- LIPA (lipase A, lysosomal acid type): EXP from SMPDB

Genes annotated directly: EXP from SMPDB; IEA from KEGG (16):
- ACOX2 (acyl-CoA oxidase 2)
- AKR1C4 (aldo-keto reductase family 1 member C4)
- AKR1D1 (aldo-keto reductase family 1 member D1)
- AMACR (alpha-methylacyl-CoA racemase)
- BAAT
- CH25H (cholesterol 25-hydroxylase)
- CYP27A1 (cytochrome P450 family 27 subfamily A member 1)
- CYP39A1 (cytochrome P450 family 39 subfamily A member 1)
- CYP46A1 (cytochrome P450 family 46 subfamily A member 1)
- CYP7A1 (cytochrome P450 family 7 subfamily A member 1)
- CYP7B1 (cytochrome P450 family 7 subfamily B member 1)
- CYP8B1 (cytochrome P450 family 8 subfamily B member 1)
- HSD17B4 (hydroxysteroid 17-beta dehydrogenase 4)
- HSD3B7 (hydroxy-delta-5-steroid dehydrogenase, 3 beta- and steroid delta-isomerase 7)
- SCP2 (sterol carrier protein 2)
- SLC27A5 (solute carrier family 27 member 5)

Pathway: bile acid biosynthetic pathway
Those metabolic reactions involved in the biosynthesis of bile acids - any of the steroid carboxylic acids derived from cholesterol. Cholic and chenodeoxycholic acids are the primary bile acids and are formed in the liver. Secondary bile acids - deoxycholic and lithocholic - are formed from the primary bile acids through the action of intestinal bacteria. Bile acid also acts as a signal molecule via several nuclear receptors.
Identifier: PW:0000039
Parent terms: is a cholesterol metabolic pathway
Child terms with annotated genes: primary bile acid biosynthetic pathway (16)
